GO term: L-serine catabolic process
Species: Bos taurus
Database: Gene Ontology annotations
Description: The chemical reactions and pathways resulting in the breakdown of L-serine.
Identifier: GO:0006565
Synonyms: L-serine breakdown; L-serine catabolism; L-serine degradation
Parent terms: is a L-serine metabolic process; is a amino acid catabolic process; is a proteinogenic amino acid catabolic process
Aspect: biological process
Evidence codes: IBA biological aspect of ancestor; IEA electronic annotation; ISS sequence or structural similarity

Genes annotated directly (2):
- CBS (cystathionine beta-synthase): involved in, IEA
- SDS (serine dehydratase): involved in, IBA; IEA; ISS
